CNR1/2 -> Vascular Motility
Homo sapiens, Enrichr library Elsevier Pathway Collection

Set type: genes taking part in a curated pathway
Resource: http://www.transgene.ru/disease-pathways/

Genes (12):
- MYL9 (myosin light chain 9)
- NOS1 (nitric oxide synthase 1)
- GNAI2 (G protein subunit alpha i2)
- GNAI3 (G protein subunit alpha i3)
- GNA15 (G protein subunit alpha 15)
- MYLK (myosin light chain kinase)
- CNR1 (cannabinoid receptor 1)
- GNAI1 (G protein subunit alpha i1)
- ITPR1 (inositol 1,4,5-trisphosphate receptor type 1)
- CAMK2A (calcium/calmodulin dependent protein kinase II alpha)
- CNR2 (cannabinoid receptor 2)
- NOS3 (nitric oxide synthase 3)
